Organism: Homo sapiens
Source: Harmonizome dataset HMDB Metabolites of Enzymes
Set type: metabolite
Association: protein-metabolite associations by manual literature curation
Measurement: association by literature curation

Genes (34):
LIPA MOGAT1 MOGAT2 CPT2 MOGAT3 LIPC LIPF MGLL PNLIPRP1 APOA4 CES1 PNLIP CETP LIPG DGAT1 APOB APOE P4HB PNLIPRP2 PLB1 APOC3 LIPE DGAT2 PNPLA4 MTTP
CPT1B CEL SLC27A1 APOA5 CPT1A LPL PNPLA3 APOA1 CD36

Gene set: TG(22:5(4Z,7Z,10Z,13Z,16Z)/22:4(7Z,10Z,13Z,16Z)/18:4(6Z,9Z,12Z,15Z))
Link: http://www.hmdb.ca/metabolites/HMDB55079
